mutation-missense
Homo sapiens, Harmonizome dataset Phosphosite Textmining Biological Term Annotations

Set type: biological term
Association: protein-biological term associations by occurrence of biological term in abstracts of publications describing phosphosite on protein
Measurement: association by text-mining

Genes (230):
AR, GYS2, MAPK7, STAT3, PA2G4, PPP1R1A, MAPT, APTX, PNPLA8, KRT8, CHEK2, KLF16, MARK2, CHEK1, H3C1, TRIM28, CDC25C, SLC4A1, AKT1, NOX4, MSN, DNM1, PRMT3, LCK, CFL1,
MAPK3, TERT, RELA, GAB1, IBTK, CIITA, MORC2, BAD, SNCA, PTK2, DES, JAK2, RPA2, ATM, PRKAA2, EGFR, EEF1B2, KDR, MYC, CHUK, ANXA2, CDC25B, TNNI3, BMP15, PRKACA,
RAF1, PRKCG, OCLN, PRKAR2A, PLCG1, SKAP2, ERMN, CREB1, MAPKAPK2, MYOD1, CARHSP1, GSK3B, NGEF, GIT1, EZH2, PPP2R5A, CACNA1H, RYR2, PER2, NR1I3, FLT3, SLC6A4, HCLS1, HVCN1, CYTH1,
ARHGDIA, STK11, NCOA3, PDHA1, TARDBP, CHCHD3, SMC3, MCM3, PRKAA1, TOPORS, NFKB1, CERT1, CCDC88A, TLR4, CAMK2A, H1-4, OXSR1, CFTR, SYK, DAB2IP, CKAP2, EIF6, SLC6A3, GHR, GRIN2B,
PPP1R12A, SUFU, IKBKB, BUB1B, NPHS1, PTK2B, SSTR2, POLH, TRPV5, STK39, MAPK14, IRS2, CDC27, GSK3A, PRDX6, ACACA, NFKBIA, FPR2, FOXO3, CDK2, ATP7B, JPH2, AICDA, EZR, ADRA2A,
EPHA2, NTRK2, GMFG, CTNNB1, IP6K2, SH2D3C, BIRC5, SNAP25, INPP5D, PTPN1, MITF, HNRNPA1, SIK2, MYBPC3, APOBEC3G, PTGES3, DNMT1, VAV1, MYH9, JUN, CCND1, PINK1, BRIP1, STAT1, STAT5A,
EMD, SRC, TSPY1, RPS6KA3, MAP3K7, KIT, PRKCZ, PNPT1, ITPR2, CSNK1A1, CDK11B, SSB, PRKCA, SMC1A, TTK, PRKN, TRPC6, RYR1, ECT2, ESR1, HSPB6, ULK1, RB1, RIOK2, YWHAZ,
BRAF, EFNB1, FXYD1, AQP4, MAPK1, GORASP1, PFN2, MMP14, NR3C1, RUNX1, NPR1, DPYSL2, ALOX5, LRRFIP2, PPP1R16B, DAB2, PAK1, ELF3, CSNK2A1, KCNJ2, BTK, SCN10A, AKT1S1, NOS3, NPR2,
ATF2, CDCA8, SLC6A2, OPRK1, PRKD1, L1CAM, POU4F1, H2BC3, SIRT1, BCL10, DAPK1, LRRK2, CFLAR, ATR, PLN, CDCA5, SLC9A5, UIMC1, MTMR2, PDPK1, EPOR, LIMK1, SLC5A5, PRKCB, VASP,
SSH1, EEF1D, TP53, OSBP, ACE
